Organism: Homo sapiens
Source: Harmonizome dataset GeneRIF Biological Term Annotations
Set type: biological term
Association: gene-biological term associations from literature-supported statements describing functions of genes
Measurement: association by literature curation

Genes (8):
- AKT1 (AKT serine/threonine kinase 1)
- LIF (LIF interleukin 6 family cytokine)
- CSF3 (colony stimulating factor 3)
- PADI3 (peptidyl arginine deiminase 3)
- CSF2RA (colony stimulating factor 2 receptor subunit alpha)
- HBA1 (hemoglobin subunit alpha 1)
- MASP2 (MBL associated serine protease 2)
- MMP2 (matrix metallopeptidase 2)

Set: polyethylene
